Organism: Homo sapiens
Source: Enrichr library BioPlex 2017
Set type: proteins that physically interact with the named protein or belong to its complex
Resource: http://bioplex.hms.harvard.edu/

Genes (21):
MRPS30 RPL6 APOBEC3D MRPL35 MRPL4 MRPL37 AURKAIP1 MRPL41 MRPL28 SNRNP70 MRPL10 MRPL50 ZNF331 ZNF324B RPS8 MRPL42 MRPL47 MRPL39 MRPL12 PDGFB FGF8

Gene set: MRPL45
